SNU-C5
Homo sapiens, Harmonizome dataset Sanger Dependency Map Cancer Cell Line Proteomics

cell line derived from Colorectal Carcinoma Tumour (Cell Model Passports, SIDM00498)

Link: https://cellmodelpassports.sanger.ac.uk/passports/SIDM00498
Set type: cell line
Association: gene-cell line associations by differential expression of genes across cell lines
Measurement: protein expression by mass spectrometry

Higher abundance (99):
BMS1, ABCC6, MCAT, SF3B1, FGF2, UTP15, LAS1L, CAMSAP2, DDX51, FKBP5, ZC3H14, TRMT5, CDC73, HMGA1, CADM4, ZCCHC8, FCF1, EIF2B3, ANKFY1, UTP14A, DIMT1, NOL7, TFIP11, SPIN4, PPM1D,
ERCC3, SF3B5, RBMS2, LOC101929355, MED12, DCAF13, DNTTIP2, CEL, KRT79, KRT75, RPS19P3, MED19, YIPF4, BCLAF1, DHX8, MAOA, VAMP7, NUP133, MRPS30, INO80B, TAGLN3, AHCTF1, POLR1C, EMG1, TGFBR3,
RRP9, SIPA1, SRRM2, NEO1, PNN, DIDO1, RHOF, DDX47, LDLR, TCF25, NCAPD3, MTX3, AGPAT5, LOC105376559, SNW1, NOP2, SNRNP200, CRYBG3, PPAN, RABEPK, TRIM23, PRPF40A, GTF2B, ADAMTS12, POLDIP3,
ASB2, MTHFD1L, SYNM, ADGRG6, OR4E2, PRPF6, NIP7, PDE12, POLR1D, TMEM33, DRC11, CCDC126, RNF213, PAF1, VKORC1L1, DHX37, DSC3, TMEM165, NDE1, WDR43, IPO8, UIMC1, PI4KB, DVL2

Lower abundance (97):
- ABCF3 (ATP binding cassette subfamily F member 3)
- AP3B1 (adaptor related protein complex 3 subunit beta 1)
- ATP8B1 (ATPase phospholipid transporting 8B1)
- ATXN7L3B (ataxin 7 like 3B)
- BRMS1 (BRMS1 transcriptional repressor and anoikis regulator)
- CCNYL1 (cyclin Y like 1)
- CDK13 (cyclin dependent kinase 13)
- CDK4 (cyclin dependent kinase 4)
- CHMP4A (charged multivesicular body protein 4A)
- COL11A1 (collagen type XI alpha 1 chain)
- COPS6 (COP9 signalosome subunit 6)
- DCPH1 (damage control phosphatase 1)
- DERL2 (derlin 2)
- DPH5 (diphthamide biosynthesis 5)
- EIF4E2 (eukaryotic translation initiation factor 4E family member 2)
- FAHD2A (fumarylacetoacetate hydrolase domain containing 2A)
- FBXL20 (F-box and leucine rich repeat protein 20)
- FHL3 (four and a half LIM domains 3)
- FRK (fyn related Src family tyrosine kinase)
- GALK2 (galactokinase 2)
- GPR180 (G protein-coupled receptor 180)
- GUK1 (guanylate kinase 1)
- HDIP1 (HDAC and MIER1 interacting protein 1)
- HECTD1 (HECT domain E3 ubiquitin protein ligase 1)
- HIF1AN (hypoxia inducible factor 1 subunit alpha inhibitor)
- IFT25 (intraflagellar transport 25)
- INTS1 (integrator complex subunit 1)
- IPO7 (importin 7)
- JCAD (junctional cadherin 5 associated)
- JMJD6 (jumonji domain containing 6, arginine demethylase and lysine hydroxylase)
- KITLG (KIT ligand)
- LANCL2 (LanC like glutathione S-transferase 2)
- LGALS8 (galectin 8)
- LOC105373020 (uncharacterized LOC105373020)
- LXN (latexin)
- MANBA (mannosidase beta)
- MAP2K2 (mitogen-activated protein kinase kinase 2)
- MAP3K7 (mitogen-activated protein kinase kinase kinase 7)
- MAPK14 (mitogen-activated protein kinase 14)
- MAPRE3 (microtubule associated protein RP/EB family member 3)
- MARCKS (myristoylated alanine rich protein kinase C substrate)
- ME3 (malic enzyme 3)
- MGA (MAX dimerization protein MGA)
- MIA2 (MIA SH3 domain ER export factor 2)
- MIR3910-2 (microRNA 3910-2)
- MLPH (melanophilin)
- MSI2 (musashi RNA binding protein 2)
- MSN (moesin)
- MTERF4 (mitochondrial transcription termination factor 4)
- MTIF3 (mitochondrial translational initiation factor 3)
- MTNAP1 (mitochondrial nucleoid associated protein 1)
- MVK (mevalonate kinase)
- NAA40 (N-alpha-acetyltransferase 40, NatD catalytic subunit)
- NDUFAF5 (NADH:ubiquinone oxidoreductase complex assembly factor 5)
- NECAP2 (NECAP endocytosis associated 2)
- NOP53 (NOP53 ribosome biogenesis factor)
- PCYT1B (phosphate cytidylyltransferase 1B, choline)
- PCYT2 (phosphate cytidylyltransferase 2, ethanolamine)
- PIEZO1 (piezo type mechanosensitive ion channel component 1 (Er blood group))
- POLD3 (DNA polymerase delta 3, accessory subunit)
- POLE (DNA polymerase epsilon, catalytic subunit)
- POMK (protein O-mannose kinase)
- PRADC1 (protease associated domain containing 1)
- RAB3GAP1 (RAB3 GTPase activating protein catalytic subunit 1)
- RAVER2 (ribonucleoprotein, PTB binding 2)
- RNY3P2 (RNY3 pseudogene 2)
- RPUSD3 (RNA pseudouridine synthase D3)
- RXRB (retinoid X receptor beta)
- SBNO1 (strawberry notch homolog 1)
- SCFD2 (sec1 family domain containing 2)
- SIAE (sialic acid acetylesterase)
- SNX4 (sorting nexin 4)
- TAF8 (TATA-box binding protein associated factor 8)
- TBC1D10B (TBC1 domain family member 10B)
- TBC1D2 (TBC1 domain family member 2)
- TDRKH (tudor and KH domain containing)
- TMED1 (transmembrane p24 trafficking protein 1)
- TMED3 (transmembrane p24 trafficking protein 3)
- TMEM192 (transmembrane protein 192)
- TMEM97 (transmembrane protein 97)
- TOM1L2 (target of myb1 like 2 membrane trafficking protein)
- TOR2A (torsin family 2 member A)
- TRIQK (triple QxxK/R motif containing)
- UBE2R2 (ubiquitin conjugating enzyme E2 R2)
- UBE3C (ubiquitin protein ligase E3C)
- UBQLN4 (ubiquilin 4)
- UBR7 (ubiquitin protein ligase E3 component n-recognin 7)
- UBXN6 (UBX domain protein 6)
- UBXN7 (UBX domain protein 7)
- UTP23 (UTP23 small subunit processome component)
- VCP (valosin containing protein)
- WAS (WASP actin nucleation promoting factor)
- WDR91 (WD repeat domain 91)
- XYLB (xylulokinase)
- ZC2HC1A (zinc finger C2HC-type containing 1A)
- ZCRB1 (zinc finger CCHC-type and RNA binding motif containing 1)
- ZNF48 (zinc finger protein 48)
